GO term: triglyceride homeostasis
Species: Macaca mulatta
Database: Gene Ontology annotations
Description: Any process involved in the maintenance of an internal steady state of triglyceride within an organism or cell.
Identifier: GO:0070328
Synonyms: triacylglycerol homeostasis
Parent terms: is a acylglycerol homeostasis
Child terms with annotated genes: intracellular triglyceride homeostasis (8)
Aspect: biological process
Evidence codes: IBA biological aspect of ancestor; IEA electronic annotation

Genes annotated directly (3):
- A0A5F8AAQ7: involved in, IBA
- GPIHBP1 (glycosylphosphatidylinositol anchored high density lipoprotein binding protein 1): involved in, IBA
- PLA2G12B (phospholipase A2 group XIIB): involved in, IBA

Genes annotated directly: involved in, IBA; IEA (5):
- ANGPTL3 (angiopoietin like 3)
- ANGPTL4 (angiopoietin like 4)
- ANGPTL8 (angiopoietin like 8)
- APOC4 (apolipoprotein C4)
- CETP (cholesteryl ester transfer protein)

Genes annotated directly: involved in, IEA (18):
- APOA1 (apolipoprotein A1)
- APOA5 (apolipoprotein A5)
- APOC1 (apolipoprotein C1)
- APOE (apolipoprotein E)
- BLOC1S6 (biogenesis of lysosomal organelles complex 1 subunit 6)
- FBN1 (fibrillin 1)
- HNF4A (hepatocyte nuclear factor 4 alpha)
- IL18 (interleukin 18)
- LIPC (lipase C, hepatic type)
- LPL (lipoprotein lipase)
- MED13 (mediator complex subunit 13)
- NR1H3 (nuclear receptor subfamily 1 group H member 3)
- NR1H4 (nuclear receptor subfamily 1 group H member 4)
- OSBPL11 (oxysterol binding protein like 11)
- OSBPL8 (oxysterol binding protein like 8)
- PNPLA8 (patatin like phospholipase domain containing 8)
- RORA (RAR related orphan receptor A)
- SCARB1 (scavenger receptor class B member 1)

Further genes annotated to more specific terms (7):
FUNDC2, LDAH, C1QTNF3, SIRT1, FITM2, DGAT2, PNPLA2
